Organism: Homo sapiens
Source: Harmonizome dataset Phosphosite Textmining Biological Term Annotations
Set type: biological term
Association: protein-biological term associations by occurrence of biological term in abstracts of publications describing phosphosite on protein
Measurement: association by text-mining

Genes (55):
AKT1, AKT1S1, CD28, CD3E, CD5, CERK, CFL1, CSF1R, CTBP1, EIF4EBP1, EIF4G1, EPOR, ERBB4, FOXO1, GSK3A, GSK3B, IKBKB, IL7R, IPMK, IRAK1, IRS1, ITPKA, JAK2, KIT, LMNA,
LRP6, MET, MTOR, NTRK1, PDGFRA, PDGFRB, PFKFB1, PFKFB2, PIK3R1, PIK3R3, PIP4K2A, PIP5K1B, PIP5K1C, PNKP, PRKAA2, PTK2, RPS6, RPS6KB1, RRAD, SH2B3, SPHK1, SPHK2, SSH2, STAT3, TAB1,
TBC1D4, TSC1, WNK1, XRCC4, YWHAH

Gene set: phosphotransferases-alcohol-group-acceptor
